Organism: Homo sapiens
Source: Alliance of Genome Resources disease annotations
Evidence codes: IAGP association of genotype and phenotype; IEA electronic annotation

Associated genes (1):
- BBS7: implicated via orthology, IEA based on Bbs7 (Mmu) | implicated, IAGP

Disease: Bardet-Biedl syndrome 7
A Bardet-Biedl syndrome characterized by retinitis pigmentosa, postaxial polydactyly, impaired intellectual development, obesity, renal anomalies, and hypogenitalism that has material basis in homozygous mutation in the BBS7 gene on chromosome 4q27.
Identifier: DOID:0110129
Synonyms: BBS7; BBS7-RELATED CILIOPATHY; BBS7-related condition
Parent terms: is a Bardet-Biedl syndrome
